# saccharopine dehydrogenase (NADP+, L-lysine-forming) activity

Organism: Arabidopsis thaliana
Source: Gene Ontology annotations
Aspect: molecular function
Evidence codes: IDA direct assay; IEA electronic annotation

Catalysis of the reaction: L-saccharopine + H2O + NADP+ = 2-oxoglutarate + L-lysine + H+ + NADPH.

Genes annotated directly (1):
- AT4G33150 (lysine-ketoglutarate reductase/saccharopine dehydrogenase bifunctional enzyme): enables, IDA PMID:10998364; IEA

Identifier: GO:0047130
Parent terms: is a saccharopine dehydrogenase activity
